# Protein kinase, C-terminal

Organism: Caenorhabditis elegans
Source: WormEnrichr library InterPro Domains 2019
Set type: genes whose proteins contain a domain or belong to a family

Genes (9):
- tpa-1 (Protein kinase C-like 1)
- rskn-2 (Putative ribosomal protein S6 kinase alpha-2;Ribosomal protein S6 kinase)
- akt-1 (Serine/threonine-protein kinase akt-1)
- rskn-1 (Putative ribosomal protein S6 kinase alpha-1;Ribosomal protein S6 kinase)
- sax-1 (Serine/threonine-protein kinase sax-1)
- pkc-3 (Protein kinase C-like 3)
- pkc-1 (Protein kinase C;Protein kinase C-like 1B)
- akt-2 (Serine/threonine-protein kinase akt-2)
- rsks-1 (Ribosomal protein S6 kinase beta)
